Organism: Homo sapiens
Source: Harmonizome dataset HMDB Metabolites of Enzymes
Set type: metabolite
Association: protein-metabolite associations by manual literature curation
Measurement: association by literature curation

Genes (7):
CYP2C8, PTK2B, CYP1A2, CYP2C9, ALOX5, DHODH, AHR

Set: Leflunomide
A monocarboxylic acid amide obtained by formal condensation of the carboxy group of 5-methyl-1,2-oxazole-4-carboxylic acid with the anilino group of 4-(trifluoromethyl)aniline. The prodrug of teriflunomide. (Chemical Entities of Biological Interest Ontology, CHEBI_6402)
Link: http://www.hmdb.ca/metabolites/HMDB15229
